Phosphodiesterase 1 (PDE1)
Therapeutic Target Database, successful target

Synonyms: PDE-I; Cam-PDE 1
Class: Phosphoric diester hydrolase
Function: Has a higher affinity for cgmp than for camp.

Drugs by highest clinical status
Approved: Vinpocetine (inhibitor)
Phase 1/2: ITI-214 (inhibitor)
Terminated: BIBW-22 (inhibitor); ZAPRINAST (inhibitor)
Investigative: BUFROLIN (inhibitor); S,S-(2-Hydroxyethyl)Thiocysteine (inhibitor); isobutylmethylxanthine (inhibitor)
